Organism: Homo sapiens
Source: Enrichr library Rare Diseases AutoRIF ARCHS4 Predictions
Set type: genes associated with a disease
Resource: https://amp.pharm.mssm.edu/geneshot/

Genes (200):
PXN, HLA-E, EHBP1L1, DDX54, RAC2, CENPB, PACS1, CHERP, GNB2, SF3A2, CDC37, MAPKAPK2, FHOD1, NCLN, U2AF2, RGS19, SUPT6H, CAPN15, DNASE1L1, ADGRE5, GRK6, SF1, ATAD3A, DYSF, TAGLN2,
CTDNEP1, ATG16L2, ANKRD52, HCLS1, SDF4, ACTN1, APBB1IP, TACC3, TAP1, PRCC, BET1L, KDM5C, UBALD1, CCDC71, ARHGEF1, RARA, ZYX, CAPZB, VSIR, EIF5A, RELT, CSK, TFE3, MYO1F, TAOK2,
TMEM109, CSF2RB, ARHGAP30, TRIM25, MOGS, TRAPPC14, MCL1, SBNO2, OAZ1, AP5B1, AKT1S1, RAB35, MGAT1, ELL, WDTC1, GMIP, ICAM3, ANXA6, TMEM250, RNF40, ZNF865, INO80E, SBF1, WAS, NELFB,
WIPF1, CSNK1G2, CTDSP1, EML3, UPF1, LRP10, FLNA, STUB1, ZDHHC18, NBEAL2, ADAM8, GRK2, YBX3, IRAK1, SIPA1, CCDC97, RBM42, PES1, REXO1, EFHD2, VASP, INPPL1, SF3B4, PHRF1, MYO9B,
CRTC2, IGF2R, CMTR1, SCAF1, ATXN7L3, SART1, PPP6R1, ARHGAP45, UBN1, APH1A, CLASRP, FLII, DOCK2, MYBBP1A, STAT6, MAP3K3, HNRNPUL1, OGFR, RPS6KA4, LRRC59, CARM1, HDAC7, CRTAP, TBC1D2B, CAPNS1,
DCAF15, ISY1-RAB43, TMED9, ZNF598, MACROH2A1, PPP1R18, TCIRG1, CNOT3, DOK3, MSN, IMPDH1, KLF16, CLPTM1, PKN1, TNFRSF1A, ANAPC2, XPO6, GATAD2A, SHKBP1, SRM, DAPK3, UBTF, FMNL1, ELF4, SLC38A10,
MBOAT7, ANXA11, ARHGEF2, RNF126, ARAF, DHX37, TRABD, PPP1R9B, PBX2, MAF1, CHPF2, STRN4, TMEM259, PRMT2IP, XAB2, GAK, RAB5C, MED25, DRAP1, DHX34, AKT1, FURIN, SCYL1, ERF, NADK,
FBRS, SH3BP1, CIC, GNAI2, SUN2, BAX, PTBP1, ARAP1, ARL6IP4, RIN3, SEC61A1, PIEZO1, MYH9, SZRD1, PDLIM7, DNM2, TLN1, RAVER1, UNC13D, WDR1, LMF2, THEMIS2, SH3BP5L, PRELID1, SMAP2

Set: TAR syndrome
